Transcription factor: IKZF1 (IKAROS family zinc finger 1)
Species: Homo sapiens
Database: ChEA3 tissue library, urinary
Content: genes co-expressed with the factor in samples of this tissue

Co-expressed genes (300):
PTPRC, IL2RG, CD53, LCP2, WIPF1, FCMR, IL7R, P2RY10, SLA, KLRB1, IL2RB, JAML, TRAT1, GRAP2, GNLY, SELPLG, PRF1, GAPT, GPR171, CD5, ALOX5AP, NFATC2, ITGAL, CYTIP, KCNA3,
P2RY8, CXorf65, SELL, CPA3, PIK3R5, LCP1, PDE4B, CDC42SE2, PIK3CG, CTD-2370N5.3, TRAV12-3, IL10RA, TRBV25-1, TRBV7-9, TRBV5-1, TRBC1, TRGV10, TRBV6-1, SAMD3, IL16, RP11-34E5.4, CTD-2017C7.3, RPS16P5, IGHV6-1, EVI2B,
FCER1G, TRBV20-1, RASSF5, TRAJ20, TRAJ2, LGALS12, TRAJ36, TRAJ50, ADGRE3, SNX20, GPR183, TRAV22, AC079199.2, RP4-742C19.12, TRBVB, STX11, KIR2DL4, LAPTM5, GZMB, CD2, TRAV9-2, SDCBPP1, BACH2, TRGV7, CLEC2D,
LYST, GPR141, OR52P1, AC092580.2, IGHV3-29, UTS2, RP3-522P13.2, RP11-417N10.5, ALG3P1, PGBD4P1, TRBV6-3, RP3-425C14.6, CCR3, RP11-558F24.2, TRAV24, CXCR4, TRAV20, MCEMP1, RP11-571F15.2, RP11-155N3.4, LL22NC03-48A11.14, TRAJ21, RPS2P24, RP11-397E7.1, GS1-69O6.1,
RP11-603B13.1, RP11-214K3.5, NPBWR2, ACOD1, OR5A1, TRGV5P, RP11-700E23.3, TENT5C, OR52P2P, GLUD1P4, PYHIN5P, TRBV6-2, OR5AR1, MTCO3P8, RP11-813P10.1, TRAV35, RP11-627K11.3, RHOH, MMP8, MTCO3P24, RP11-413E1.2, RP11-3K24.3, OR5B12, TRBV29OR9-2, RP11-44K6.5,
OR2G3, PGAM4P1, RPL5P31, CD96, RP11-792A8.3, OR5B21, FGR, RP11-697H9.5, BTK, IGKV1-6, AOAH, RP11-388E23.4, HNRNPA1P29, RP11-116B19.2, IGKV1-17, TRAJ49, MTND4LP11, TRAJ16, CACNG1, MTCO1P11, RP4-738P11.4, OGFOD1P1, NDUFB4P10, RP11-247I13.6, CMA1,
RP1-281H8.3, RP11-132E11.4, RP11-548N1.1, TRAV4, TRBV5-4, RP5-1174J21.2, AC019206.1, CASKP1, OR4A8, SLA2, YWHAQP6, ERN1, DDI1, TRAJ11, TRBJ2-7, AC011742.3, H2AZP6, RP11-176H8.3, STARP1, RP11-62J1.3, SHLD2P2, CD300LF, RP11-295P22.4, OR1J1, MTND5P14,
CST7, OR51R1P, SATB1, PRSS33, IGHV3-76, RP11-720N19.1, KRTAP8-1, RP5-1042K10.12, CD28, AC103563.2, SFR1P1, PDSS1P1, RPL38P1, TRAJ18, AKNA, MXD1, RP11-667K14.8, LIPN, RP4-612B18.3, RUNX3, AQP9, TMEM71, RP11-56H16.1, HVCN1, RP11-163O19.16,
CD247, RP11-465I4.3, RP11-893G17.4, AC024937.2, NKG7, IGKV3D-7, SLAMF1, CCR5, MBOAT4, DTHD1, IGHV3-63, TRGV9, TIGIT, CCR7, SERPINB9, PRKCH, IL2RA, KLF3P1, RP11-481K16.2, ACTN4P2, CBL, TRGVB, RCSD1, GZMH, AC006116.13,
DOCK10, GPR18, RPL31P56, ITK, TRBV28, CTSW, HSPE1P28, TNFRSF1B, ITGAX, TIMM9P1, RP11-43D4.2, CXCR6, SRGN, CLC, RP11-392A14.9, PSTPIP1, SH2D2A, GPR68, CTSS, RP11-572F4.1, ATP5MFP6, RP11-640N20.5, OR5BB1P, C1GALT1P3, SH2D1A,
ARHGAP9, IGLV2-8, DPEP3, CTD-2010I16.1, TMIGD2, LLNLR-271C9.1, TRBV6-5, LPXN, AC128677.3, RP11-286H14.1, RP11-249L21.2, MTND4P1, HIVEP1, TREML5P, ADGRG3, MYO1G, STK17B, ETS1, RP11-224O19.4, CSF2RB, ADCYAP1, CTSG, PPP2R5C, RP11-60E8.2, TRDJ3,
LAX1, ICOS, RP11-212F11.1, OR51V1, SUMO4, CREM, KLHL10, TRAJ35, RP11-71C5.2, CTC-287O8.1, SLAMF6, GAB3, ZNF519P4, NLRC4, SDS, RP11-12A2.1, AC069542.1, BIN2, RNASE6, CDKN1B, MARK2P12, QRSL1P3, PLEK, GPR65, AC003989.3
